regulation of protein kinase A signaling (GO:0010738)
Danio rerio, FishEnrichr library GO Biological Process GeneRIF Predicted zscore

Set type: genes predicted for the term from their co-expression with genes already linked to it

Genes (79):
- abcc6a (ATP binding cassette subfamily C member 6a)
- ackr3b (atypical chemokine receptor 3b)
- acvrl1 (activin A receptor like type 1)
- adgra2 (adhesion G protein-coupled receptor A2)
- and1 (actinodin1)
- and2 (actinodin2)
- aqp3a (aquaporin 3a)
- cav1 (caveolin 1)
- cavin1b (caveolae associated protein 1b)
- ccdc80 (coiled-coil domain containing 80)
- cd2ap (CD2 associated protein)
- cdon (cell adhesion associated, oncogene regulated)
- chrm2a (cholinergic receptor, muscarinic 2a)
- cldnb (claudin b)
- clu (clusterin)
- col12a1a (collagen, type XII, alpha 1a)
- col12a1b (collagen, type XII, alpha 1b)
- col1a1a (collagen, type I, alpha 1a)
- col1a1b (collagen, type I, alpha 1b)
- crabp2a (cellular retinoic acid binding protein 2, a)
- creb3l2 (cAMP responsive element binding protein 3 like 2)
- ctsk (cathepsin K)
- cyp26b1 (cytochrome P450 family 26 subfamily B member 1)
- ddit3 (DNA damage inducible transcript 3)
- disp1 (dispatched RND transporter family member 1)
- dlx3b (distal-less homeobox 3b)
- enpp2 (ectonucleotide pyrophosphatase/phosphodiesterase 2)
- fbln1 (fibulin 1)
- fgf10a (fibroblast growth factor 10a)
- fgf2 (fibroblast growth factor 2)
- fgfr2 (fibroblast growth factor receptor 2)
- fgfrl1b (fibroblast growth factor receptor like 1b)
- fosl2 (FOS like 2, AP-1 transcription factor subunit)
- fzd2 (frizzled class receptor 2)
- gna12a (G protein subunit alpha 12a)
- hes1 (hes family bHLH transcription factor 1)
- hmcn2 (hemicentin 2)
- igf2b (insulin like growth factor 2b)
- igfbp3 (insulin like growth factor binding protein 3)
- il6st (interleukin 6 cytokine family signal transduce)
- isl1a (ISL LIM homeobox 1a)
- itga8 (integrin subunit alpha 8)
- itgb1a (integrin subunit beta 1a)
- kank3 (KN motif and ankyrin repeat domains 3)
- klf6a (KLF transcription factor 6a)
- kremen1 (kringle containing transmembrane protein 1)
- lbx2 (ladybird homeobox 2)
- lmx1ba (LIM homeobox transcription factor 1, beta a)
- lum (lumican)
- mmp11a (matrix metallopeptidase 11a)
- mmp14a (matrix metallopeptidase 14a (membrane-inserted))
- mmp14b (matrix metallopeptidase 14b (membrane-inserted))
- mmp2 (matrix metallopeptidase 2)
- myo1cb (myosin Ic, paralog b)
- myo1ea (myosin IEa)
- myo5b (myosin VB)
- net1 (neuroepithelial cell transforming 1)
- pax9 (paired box 9)
- pdgfra (platelet-derived growth factor receptor, alpha polypeptide)
- pdgfrb (platelet-derived growth factor receptor, beta polypeptide)
- pkd2 (polycystic kidney disease 2)
- prdm5 (PR domain containing 5)
- quob (quattro b)
- rab1ab (RAB1A, member RAS oncogene family b)
- scn1ba (sodium channel, voltage-gated, type I, beta a)
- sdc2 (syndecan 2)
- septin9a (septin 9a)
- smad1 (SMAD family member 1)
- sox5 (SRY-box transcription factor 5)
- sparc (secreted protein, acidic, cysteine-rich (osteonectin))
- tgfb1a (transforming growth factor, beta 1a)
- tgfb3 (transforming growth factor, beta 3)
- thbs4b (thrombospondin 4b)
- tp63 (tumor protein p63)
- tshz1 (teashirt zinc finger homeobox 1)
- twist3 (twist3)
- vap (vascular associated protein)
- wls (Wnt ligand secretion mediator)
- yap1 (Yes1 associated transcriptional regulator)
